# Sumo activating enzymes (SUMOAE)

Organism: Drosophila melanogaster
Source: FlyBase gene groups

Members (2):
- Uba2 (Ubiquitin-like activating enzyme 2)
- Aos1 (Activator of SUMO 1)

Identifier: FBgg0001228
Parent terms: subgroup of E1 ubiquitin-like activating enzymes (E1)
